Organism: Canis lupus familiaris
Source: Gene Ontology annotations
Aspect: biological process
Evidence codes: IBA biological aspect of ancestor; IEA electronic annotation

Genes annotated directly (1):
- SLC5A6 (solute carrier family 5 member 6): involved in, IBA; IEA

GO term: pantothenate transmembrane transport
The process in which pantothenate is transported across a membrane. Pantothenate is the anion of pantothenic acid, the amide of beta-alanine and pantoic acid; it is a B complex vitamin that is a constituent of coenzyme A and is distributed ubiquitously in foods.
Identifier: GO:0015887
Synonyms: pantothenate membrane transport; pantothenate transport; vitamin B5 transport
Parent terms: is a monocarboxylic acid transport; is a vitamin transmembrane transport; is a modified amino acid transport; is a carboxylic acid transmembrane transport
